Organism: Mus musculus
Source: Gene Ontology annotations
Aspect: biological process
Evidence codes: IEA electronic annotation; IMP mutant phenotype; ISO sequence orthology; ISS sequence or structural similarity

Genes annotated directly (6):
- Atf4 (activating transcription factor 4): involved in, IMP PMID:12667446; IEA; ISO
- Eif2ak1 (eukaryotic translation initiation factor 2 alpha kinase 1): involved in, ISS; IEA; ISO
- Oma1 (OMA1 zinc metallopeptidase): involved in, ISS; IEA; ISO
- Qrich1 (glutamine-rich 1): involved in, ISS; ISO
- Ddit3 (DNA-damage inducible transcript 3): involved in, IEA; ISO
- Dele1 (DAP3 binding cell death enhancer 1): involved in, ISO

Further genes annotated to more specific terms (14):
- Eif2s1 (eukaryotic translation initiation factor 2, subunit 1 alpha)
- Ubr4 (ubiquitin protein ligase E3 component n-recognin 4)
- Akt1 (Akt serine/threonine kinase 1)
- Impact (impact, RWD domain protein)
- Kcmf1 (potassium channel modulatory factor 1)
- Atad3a (ATPase family, AAA domain containing 3A)
- Tmed2 (transmembrane p24 trafficking protein 2)
- Gcn1 (GCN1 activator of EIF2AK4)
- Eif2ak4 (eukaryotic translation initiation factor 2 alpha kinase 4)
- Rpap2 (RNA polymerase II associated protein 2)
- Eif2ak3 (eukaryotic translation initiation factor 2 alpha kinase 3)
- Hspa5 (heat shock protein family A (Hsp70) member 5)
- Map3k20 (mitogen-activated protein kinase kinase kinase 20)
- Nfe2l2 (nuclear factor, erythroid derived 2, like 2)

GO term: integrated stress response signaling
The series of molecular signals generated in response to diverse stress stimuli required to restore cellular homeostasis. The core event in this pathway is the phosphorylation of eIF2 alpha by one of four members of the eIF2a kinase family (EIF2AK1/HRI, EIF2AK2/PKR, EIF2AK3/PERK and EIF2AK4/GCN2), which leads to a decrease in global protein synthesis and the induction of selected genes, including the transcription factor ATF4, that together promote cellular recovery.
Identifier: GO:0140467
Parent terms: is a cellular response to stress; is a intracellular signaling cassette
Child terms with annotated genes: PERK-mediated unfolded protein response (9); HRI-mediated signaling (9); GCN2-mediated signaling (4)
